Organism: Mus musculus
Source: Alliance of Genome Resources curated wild-type expression
Aspect: anatomical structure

Genes expressed here (5):
- Casp3 (caspase 3): (TS28, immunohistochemistry) PMID:23769843
- Lamb1 (laminin B1): (TS28, RNA in situ)
- Lbx2 (ladybird homeobox 2): (TS28, RNA in situ) PMID:20820887
- Rpusd4 (RNA pseudouridylate synthase domain containing 4): (TS28, RNA in situ)
- Nr5a2 (nuclear receptor subfamily 5, group A, member 2): (TS28, RNA in situ) PMID:16003771

Further genes annotated to more specific terms (1):
Tnc

Structure: ovary atretic follicle
Identifier: EMAPA:29874
Parent terms: is a ovary follicle
Child terms with annotated genes: oocyte of atretic follicle (3)
